glucosamine 6-phosphate N-acetyltransferase activity
Dictyostelium discoideum, Gene Ontology annotations

Catalysis of the reaction: D-glucosamine 6-phosphate + acetyl-CoA = N-acetyl-D-glucosamine 6-phosphate + CoA + H+.

Identifier: GO:0004343
Synonyms: glucosamine-phosphate N-acetyltransferase activity
Parent terms: is a N-acetyltransferase activity
Aspect: molecular function
Evidence codes: IBA biological aspect of ancestor; IEA electronic annotation; ISS sequence or structural similarity

Genes annotated directly (1):
- gna1 (glucosamine 6-phosphate N-acetyltransferase): enables, IEA; ISS; IBA
